Gene list: GOBP_CIRCADIAN_SLEEP_WAKE_CYCLE_PROCESS
Species: Mus musculus
Database: MSigDB 2026.2.Mm, GO biological process
Description: circadian sleep/wake cycle process
Exact source: GO:0022410

Members (39):
Ada Adora1 Adora2a Adrb1 Alb Btbd9 Cartpt Casp1 Chrnb2 Cort Csf2 Drd1 Drd2 Drd3 Fxr1 Gabrb3 Ghrh Ghrhr Ghrl Grin2b Hcrtr2 Il6 Kcna2 Mtnr1b Nlgn1
Nmu Nps Opn4 Parp1 Per3 Pln Pmch Ptgds Ptger1 Ptger2 Ptger3 Ptger4 Uts2 Uts2r
